18381423-SuppTable1c
Homo sapiens, Harmonizome dataset GeneSigDB Published Gene Signatures

Study: PMID:18381423
Link: http://genesigdb.org/genesigdb/signaturedetail.jsp?signatureId=18381423-SuppTable1c
Set type: PubMedID
Association: gene-PubMedID associations by PubMedID of publication reporting gene signature
Measurement: association by data aggregation

Genes (165):
E2F7, NASP, CEP55, DLGAP5, DEPDC1B, MEX3D, PRSS12, CENPE, RAP2B, KIF20A, KIF15, VIM, UHRF1, COL11A1, HLA-DRB4, SPATA22, EREG, HLA-DPA1, BUB1B, TAGLN3, BMPR2, MMP1, PTPRB, TIPRL, DTL,
NSD2, MPHOSPH6, ANXA1, HMGB2, ANLN, WSB1, CDC20, RUMY3, MFAP5, MOXD1, TOP2A, FOS, NDC80, SSX2IP, TCF19, CDKN3, CNIH3, GPAT3, MKI67, CCNA2, NR2F2, BAALC, PSIP1, ETV1, CENPK,
WDR76, CDCA2, SPC25, PCDH7, BUB1, MAN1A1, E2F8, UBE2C, BCL2A1, NUSAP1, CENPF, NTNG1, SPAG5, HHIP, CENPU, SAP30, KIF2C, PARP8, DHFR, FANCD2, CRYBG1, DEPDC1, RGS5, CENPA, RBL1,
GINS2, CDC25A, TTK, KNL1, ADK, MAD2L1, G3BP1, TMEM33, SCIN, ENPP1, KIF18B, TMSB15A, EMC1, MCM10, CIP2A, FBXO5, PTN, HLA-DRA, CDK1, HLA-DRB1, ATAD2, TNFRSF19, MIS18A, LRRC17, STXBP6,
APOBEC3B, BARD1, ITGB8, F3, SGO2, MPHOSPH9, RRM2, PBK, KIF23, SAT1, ABI1, TRHDE, SACK1D, CDC7, MTSS2, KIF4A, TRAPPC3, KIF11, PLK4, LRRC8C, ETS1, PCLAF, DLEU2, HMMR, CSTF3,
SMC6, RAD51AP1, PKIA, PRC1, CLGN, ID4, EZH2, SCARA3, SPC24, FKBP5, NDP, ITPRIPL2, NEK2, GEM, CDCA7, MIR155, HELLS, CENPH, GAS2L3, IQGAP3, CD274, ARL6IP6, CCNB1, CCNB2, FMNL2,
EIF3F, NUF2, CCNE2, ADTRP, TNFRSF21, KIF14, APP, RFC5, SHCBP1, NCAPG, PRIM1, LMNB1, THBD, ASPM, EGR3
